GO term: RNA repair
Species: Xenopus laevis
Database: Gene Ontology annotations
Description: Any process that results in the repair of damaged RNA.
Identifier: GO:0042245
Parent terms: is a RNA metabolic process
Aspect: biological process
Evidence codes: IEA electronic annotation

Genes annotated directly (1):
- fto.L (FTO alpha-ketoglutarate dependent dioxygenase L homeolog): acts upstream of or within, IEA
